Organism: Arabidopsis thaliana
Source: AGRIS AtRegNet (part 2 of 2)

DAP-seq targets, PMID 27203113, continued:
AT3G14960, AT5G56460, AT1G16905, ERF12, AT1G67870, AT5G54300, AT2G42990, TPPJ, MIF3, OFP17, GSTU5, WRKY27, AT2G29370, AT4G31330, AT2G44580, AT1G65780, AT1G48060, AT5G39785, AT1G21529, DWF4, RK2, AT4G33625, AT4G00236, NAC070, AT5G28637,
AT4G14240, AT5G01320, CHX25, AT2G43230, AT4G02320, AT2G14510, AT1G03390, AT5G44345, AT4G34380, DUF 10, GDPD3, EDA7, PATL1, AT1G51970, XND1, AT1G80960, AT2G44360, HSL1, AT1G70820, APT4, ICK1, WAK4, TH1, AT1G23150, AT3G24420,
AT3G07820, AT1G69030, AT4G36770, BHLH101, AT3G13430, MEE13, AT1G69910, MES9, AT5G43450, TPS2, FAR6, AT4G22030, MIRO3, PnsB5, EXO70H1, AT4G27900, HINT3, XTR6, AT4G14990, AT4G01610, THH1, AT4G28370, AT1G13640, EXPA6, ECT8,
AT3G48650, AT3G58730, AT1G72620, AT5G56160, AT2G16960, AT1G52857, AT5G62240, AT5G54130, AT1G09870, AT4G28430, AT1G29715, AT4G36610, AT5G25400, AT1G61430, AT5G27920, AT1G54600, AT5G44050, MYB17, AT1G30440, PKDM7D, AT4G17940, PAP28, ABCG31, AT4G20820, CYP79F1,
AT1G57580, CRK24, AT4G11393, AT3G09550, CPI1, AT5G46710, AT5G22550, GT2, PTL, AT4G20860, AT5G04670, WRKY6, AT3G05165, AT3G14380, LAC16, AT4G37850, WRKY53, AT1G21150, AT4G08610, EMB3143, ABCG11, AT4G23720, AT5G41109, PERK14, RPS5B,
AT1G45545, MEE48, AT3G26100, AGL20, ABCG35, ARO4, WRKY29, AT2G17740, AT5G53830, AT3G07280, CYP96A4, AT1G22660, AT1G32470, TET6, sks4, AT5G59770, AT3G46700, AT5G53775, GALS2, AT4G30910, AT5G38386, AT3G28570, AT2G42900, AT4G20040, AT2G43180,
CKL13, AT2G25200, AT4G17810, AT4G19580, CYP704B1, BRL3, AT4G08160, ARI12, AT1G14260, MYB119, RTFL1, AT3G20640, AT5G35610, AMY2, AT3G03000, XIC, AT1G71710, AT5G37485, AT1G28650, TTL2, CHX2, AT3G48275, AT2G45610, CIB22, ATVPS33,
SQE2, AT1G52370, AT1G51440, CDEF1, AT1G23149, AT2G33855, AT3G29636, AT3G15480, SEOa, AT1G22200, AT4G23740, CBSX5, DRP4A, MYB78, AT4G17765, AT3G03880, AT2G35215, AT2G03990, TGA7, AT5G48205, AT1G64065, CBL3, AT1G51980, AT3G14200, DJ1B,
AT5G15110, AT5G04000, AGO7, AT4G11170, AT5G27950, XTH32, BBX32, AT1G07930, SWEET10, AT2G26680, NRT1.5, AT4G18930, PKS2, HHP1, NCED6, AT5G66720, RCAR1, COX19-1, AME3, AT1G73875, AT1G66060, AT5G26250, AT5G46040, AT1G12855, TBL38,
ASG3, AT4G03420, AT3G28923, BSK1, AT4G18110, AT2G23790, BGAL9, AT4G19740, AT1G45063, ACX2, MYB81, AT5G19870, AT5G23920, AT5G37840, AT4G21437, AT2G13623, FRO3, AT1G13605, AT3G18535, AT1G49310, AT4G33720, AT1G16025, AT2G36854, AT3G24130, BGL2,
AT3G55720, NDT1, AT2G47200, AT4G28890, IAA9, AT3G59260, BOR5, AT3G28510, AT1G79390, PIP3, AT1G67865, AT1G27550, AT2G02330, AT5G39240, AT3G28412, GAE5, AT5G27230, AT2G45750, SUP, AT5G62576, PAP6, AT5G18661, AT3G30705, EXL4, AT1G52696,
NRPD1A, AT3G53490, CYP81G1, AT5G66950, FAR5, AT1G50050, AT1G31370, AT4G10510, AT4G36430, AT5G52410, UGE2, AT5G40040, PORA, sks8, TPS11, AT4G30260, AT5G46010, SWEET7, AT1G05270, AT4G22170, AT2G01023, CRK38, AT5G28280, AT2G28870, RFC1,
AT1G04380, AT4G35380, UMAMIT8, AT1G79130, AT3G21680, AT3G05600, AT3G59480, AT5G21030, FUT4, EMB1923, HB27, AT1G62075, EPF2, AT3G53190, AT3G06310, AT1G25530, CYP96A10, AT4G00872, UBC17, UGT84A3, AT3G29300, AT5G61710, AT4G22730, FBA2, AT3G60238,
SHH1, AT2G41170, AT3G44093, AT3G50270, AT5G28285, AT5G02000, CYP78A10, SBE2.2, AT5G55110, AT3G11385, AT4G19820, AT1G58050, AT5G46420, AT5G42620, AT4G29620, BGAL4, WRKY26, BSK3, AT2G12320, KT5, AT1G59780, AT3G19920, AT5G18450, ASL9, CAX1,
AT1G77890, AT5G53770, HMA2, AT3G23420, AT4G28780, AT5G47620, MC8, UPS1, MIR172e, PDCB4, SOS3, NRT1.7, AT4G09450, CYTC-2, CPR1, AT1G47400, AT5G25340, AT5G15570, LTP12, AT4G01280, AT3G03240, AT5G63630, AT4G10507, AT4G01000, AT4G23970,
AT1G26410, CIPK22, AT3G45480, AT1G68270, AT3G18120, CYP94C1, AT1G69730, AT4G34450, CYP86C3, AT3G22410, CRD1, AT1G26300, RLP9, AT4G14905, CYP702A3, AT1G04990, PAL1, PLP6, RIP2, AT3G33058, AT2G42470, AT3G03852, MYB98, AT5G06610, hemb2,
AT4G16530, PRA1.F1, AT3G11350, AT1G76590, AT1G77010, AT5G65360, PUT1, BZIP49, AT2G40925, AT3G03405, ATL5, AT1G26250, AT3G44400, SIP1, PLL2, SRO2, PSAG, XTH20, AT1G58040, AT2G46494, LOV1, AT3G22260, AT5G06520, AT1G06750, MS2,
UGT87A2, AT3G01322, AT5G59190, AT5G44690, AT1G72590, SDG21, BIP2, AT4G12065, CCX4, AT5G41530, AT2G17170, AT5G28620, AT3G07250, AT4G16460, AT4G16720, RKD4, AT1G03070, AT1G56400, AT5G13130, AT4G25020, AT2G44020, HIK, MSRB5, TET13, AT5G20220,
AT1G55030, TIR1, AT1G14890, RBOHD, EXPA8, AT3G21340, GH3.17, AT3G50150, FD1, AT5G16410, AT1G26420, AT1G56030, AT1G75580, AT3G15490, AT1G35537, AT1G70380, AZG1, MYB72, UXS3, AT1G20740, AT2G23870, DPA4, AT4G38552, AT1G11710, UGT85A1,
AT1G23830, AT4G27480, CIPK19, BLH11, AT2G34270, AT2G26695, AGP41, ABCG18, AT1G10220, YSL3, AT2G34360, AT5G56369, AT1G12650, GILT, AT1G49110, AT1G26930, AT3G59240, AT5G45840, AT3G22723, AT5G64190, AT4G21950, NCED5, TPS3, PUM7, AT3G15770,
BGLU16, CYP89A2, AT1G29100, RLP20, AT5G38344, AT1G75730, RAN4, TED4, AT4G03290, CYP83B1, AT5G28463, CRF11, DOF6, AT5G50120, AT3G53940, AT3G62730, PGR5, AT1G19390, LEC2, AT5G50190, AT1G75550, AT3G02590, CAX6, UMAMIT35, NEF1,
AT1G32160, AtS40-3, GALK, AT5G44010, AT4G25070, ABCA1, AT2G45720, AT1G48230, AT4G10150, AT5G60580, AT1G69572, AT4G11900, AT5G48510, AT5G46640, AT1G10610, AT5G54210, ENDO5, AT3G50280, AT3G51057, AT5G56790, AT1G32090, BGLU31, AT5G07640, AT3G03960, HIR2,
AT2G35680, FOLB2, NOF1, CESA1, AT1G72131, AT1G32390, CYP702A2, AT4G05540, PUM11, AT2G47550, MYC3, AT1G08910, AT1G10720, MFDX2, AT1G09400, AT4G04750, PME2, AT2G35420, AT1G09026, AT4G35360, AT5G02180, AT2G35260, AT3G56350, TLP-3, AT1G32910,
AT2G05090, MAPKKK17, AT3G26880, AT3G23460, AT5G60530, SKL1, AT1G35330, CPK14, CYP71B9, AT5G02385, AT5G17700, PP2-A12, AT2G16730, IDD4, AT1G04425, AT2G27310, AT1G49560, AT1G48670, TCP16, AT4G26820, UPB1, AT5G04390, AT4G32440, AT4G30872, HB-12,
AT1G35170, SQS2, RanBPM, AT1G55380, G2484-1, AT2G35430, AT5G37175, SPL9, AT3G06460, AT1G63010, AT4G22265, AT3G18900, GH9C3, DABB1, AT2G47560, AT4G32020, AT5G17540, PPH, CRK18, AT4G31180, AT4G36420, AT4G35985, AT5G05965, AT1G49280, AT2G44390,
AT2G44500, AT3G56520, AT2G40990, AT3G10780, NRPE3B, AT1G26590, NMNAT, AT1G33102, VDAC1, ATPC1, CIPK20, AT5G50150, AT4G17713, NAC2, PAP25, ACHT3, ZW9, AT3G57790, AUG6, SKU5, AT1G34520, AT1G34545, FNR1, SGR9, ARF16,
AT3G60150, ARF9, HSFA9, AT4G05494, UNE1, AT1G01130, U3B, AT1G29660, AT4G14480, AT2G03100, MDP40, SVL5, AT2G26750, PUM19, BAP2, AT3G16851, PAO2, AT1G64620, AT2G14245, AT4G21970, STN7, AT5G66070, GSO1, AT3G58920, PUP14,
AT2G03110, BG3, ISU1, AT3G25030, CDC25, AT5G45630, AGP3, AT4G26490, AT3G08030, AT3G24615, AT3G49832, AT5G64110, PDAT, AT5G14602, AT3G45850, AT1G33530, AT2G14835, AT2G32140, AT4G13860, SNOR105, AT5G62627, HMG2, MIR837, ARI13, AT3G14760,
AT5G03330, RHS18, AT4G15630, AT1G53430, AT2G22530, STY1, AT5G58820, AT1G66860, AIG1, AT5G65130, AT4G10490, AT5G26146, scpl38, CNGC9, AT1G21220, AT3G17340, G18F, AT5G54700, AT4G27810, MAM1, AT5G59990, AT1G67000, AT4G10500, GGP3, FLS2,
CYP94D1, PHT1;4, NAC3, AT2G39490, AT1G17030, ATBFRUCT1, AT1G23200, AT1G52490, AT5G48740, GH9C2, AT2G23450, PRK3, PLDBETA2, AT2G05360, PLT1, AT5G35960, AT5G40460, TRE1, AT5G18310, AT4G01960, AT2G33710, AT5G01740, AT3G14710, AT3G50674, MIR158a,
TLP5, BETA-OHASE 1, CAM3, AT3G26612, PTAC6, AT1G28695, AT2G32750, PTF1, UGT75B2, AT1G19320, LCR67, AT1G49500, AT3G48209, MEE55, AT3G44005, AT2G35945, AT5G38810, HB16, AT2G32350, AT2G33160, AT4G11730, AT1G80120, APX3, CRK32, AT5G14840,
BT4, AT5G46900, AT2G02830, AT3G27500, CDR1, AT1G05615, ABCG4, AT2G02770, RLK1, AT4G33080, AT2G20110, EDA6, AT4G12790, PSBY, EMB2730, AT2G26450, RWA1, PDK1, AGL83, SCRL23, AT2G03505, CAD1, EXPA1, AT3G56360, AT4G28940,
AT1G77220, CINV1, STP14, AT5G04690, AT5G59110, AT2G03500, RBOHA, SDG25, RPS4, AT4G13530, emb1187, AT5G50460, AT1G80530, AT5G37200, EDA12, CLPR4, AT5G12300, AT5G47330, TAT7, AT5G35732, AT5G53780, AT2G34480, SEC3B, AT2G46850, AT2G05410,
PMT5, VSR6, AT2G34240, AT1G60010, ChiC, ACS8, GPK1, AT4G24480, AT1G29720, PP2-B15, ERO2, AT1G16560, D27, NdhM, AT3G23175, AT2G32070, AT3G21040, AT5G25820, AT5G61340, UMAMIT32, AT5G63240, CYP705A16, CER2, WIH3, NDB3,
MIOX4, CYP71B21, AT2G02835, AT5G38390, AT1G61420, AT5G16500, NHL25, AT5G62150, AT2G17680, EMB2107, AT2G17064, AT4G18905, AT1G56040, GGT3, KCS6, YLS5, IDL4, AT2G35360, UGT84A4, AT2G06822, AT4G39140, AT3G05327, AT5G67350, AT3G06780, GPX2,
FTIP1, AT5G01734, AT2G42480, AAP6, AT5G25430, AT3G22720, AT5G44630, AT3G17845, ASN3, SPL4, AT5G47150, ARAD2, AT3G15700, RBCS1A, AT4G26400, AT5G50360, AT3G48745, TBL9, AT3G52440, AT4G26055, AT4G10520, AT5G46170, AAT, AT1G59630, AT1G28260,
ABCB17, NIP1;2, ROPGAP3, AT1G63350, DOGT1, PEPKR2, KPL, VAMP723, TBL11, HDG4, AT4G18630, SLAH2, MLO2, AT3G01860, AT3G05150, F8H, AT2G02370, AT4G14060, AT5G53920, AT5G43830, AT5G52280, SYP125, AT2G44220, CHX9, AT1G18810,
AT1G65810, AT3G29725, AT3G06270, MYB120, AT1G30340, PP2-A8, AT3G59765, RKD2, HLS1, LOX6, AT3G05470, AT3G33055, AT1G22460, DREB19, RSZ21, PCB2, CYP708A1, AT4G14390, ABCA8, AT5MAT, AT5G53680, GulLO6, AT1G21140, FAF1, AT4G10820,
AT5G23950, MBF1A, bZIP68, AT1G24060, AT4G29905, AT4G24140, AT4G03460, EMB2758, AT3G46840, AT4G12690, CMPG1, AT1G62480, CIPK25, UXS5, CVL1, EMB2771, AT5G60260, AT5G38210, AT2G28580, AT1G31093, AT1G49350, 4CL8, AT1G22885, UMAMIT37, NAC041,
AT2G02400, AT5G45120, AT4G10440, AT5G13970, APT5, AT3G51250, PP2-A7, AT4G10860, AT1G70200, YUC10, AST91, AT1G46840, AT2G27520, MYA2, CLE1, AT3G10030, RPL18, AT2G24140, AT1G62550, AT4G26770, KNAT6, CYP708A3, AT4G09300, PFT1, AT5G40590,
AT5G39000, AT2G34030, AT1G57610, LRR XI-23, CIPK7, AT1G63540, UMAMIT42, RTL1, AT3G29760, AT3G23880, AT2G22620, AT4G18540, AT2G29020, AT1G32190, NRT1.8, CIPK23, ARG1, AT1G28570, AT3G28560, AT1G10417, CDKC;1, AT2G28270, SCPL51, AT5G24740, AT5G51470,
GL2, AGB1, DAN1, AT2G36220, AT3G04330, AT4G02930, AT5G05050, PAP14, FUT11, UBP12, AT5G51110, AT5G66390, AT2G31560, AT1G56150, AT1G65830, GXM2, AT3G28580, CYSA, AT1G26320, AT1G32385, RAB8C, AT2G01330, AT5G11140, AT1G30475, XF1,
AT1G32700, AT1G30250, AT4G01130, AT1G43781, AKN2, HO4, ACR3, NDF5, AT1G69160, PIRL2, AT1G75060, AT1G32460, JLO, AT5G52740, AT5G53451, AT4G16200, EMB1467, AGL86, AT2G22520, AT2G33090, AT4G22545, AT3G15240, AT3G60520, AT2G36695, AT1G26620,
AT1G14340, AT4G10430, AT2G14110, CYP94B2, AT1G29090, HDG7, TGA10, AT2G29160, CHI, AT5G64220, CTF2B, AT2G20350, HAL3A, ELF5A-3, AT5G28926, AT3G20690, ABCC5, AT5G20181, AT2G31050, UCC2, ATMYC1, AT1G76892, AT2G20910, AT1G02630, AT4G27290,
AT4G10370, FHL, HDG2, AT5G40790, AT3G27490, PUP2, AP4.3A, LCR34, AT3G45810, WRKY48, PME61, AT2G04170, AT5G36210, GLK2, AT1G29460, AT2G43880, CYP71B27, PERK7, BME3, AT1G11040, AT1G11803, AT3G09330, AT2G37800, AT1G23250, AT2G16750,
AT4G36120, CYCD1;1, AT4G14970, AT1G26380, AT1G78280, AT1G42300, CRK37, AT3G07150, AT1G48598, AT4G12160, AT5G01440, UGD2, ATG8H, AT5G56520, AT1G13970, SAUR26, YSL2, AT3G58820, AT1G11860, AT1G52560, AT5G45200, AT5G65166, TET14, AT4G32560, AT3G19615,
HSF4, AT3G07120, PAP21, PAP85, AT2G03810, WVD2, AT2G17010, AT2G28090, AT1G34100, AT2G36040, AT3G25490, AT1G73510, RDUF1, AT2G38410, AT1G24110, DG1, AT5G07800, PRK, ERG28, CYP97A3, GUT15, TBL25, YY1, AT1G19230, XTH29,
DOF1, PTB2, AT3G25590, AT2G45840, AT1G34050, AT1G21528, AT1G08890, AT4G38950, NPG1, AT5G19440, AT5G65305, COL5, AATP1, SWEET2, AT4G08740, AT5G14510, AT5G05282, AT3G09950, AGP27, APG8A, CYP711A1, CIPK17, AT5G17980, HK2, MPK15,
AT1G26540, PDLP4, GA20OX3, PP2-B2, AT1G29760, AT2G33830, AT3G56260, B120, HYR1, AT3G30714, AT4G14368, RKL1, VPS2.3, DLAH, AT2G36670, AT1G32880, AT2G23830, AT3G48450, AT5G52355, ALDH3H1, AT4G37705, BGLU47, AT5G07600, AT5G60070, AT4G01380,
AT5G05320, AT1G55430, AT5G23413, AT1G64830, AT1G33640, AT1G48980, AT4G10660, P5CS1, EBS3, AT4G00300, AT4G34770, PSY1R, ALD1, AT3G26460, AT4G26095, WUS, MAKR4, PAD3, MAPKKK21, AT1G03620, AT1G05920, AT5G53380, AT5G55040, AT2G14550, AT4G33620,
AT3G60560, MPL1, AT2G47870, CYP83A1, PCR2, AT5G37980, AT4G35500, PAS2, AT2G26690, AT5G62900, WRKY55, AT1G35350, AT1G62170, CAD5, EDA2, AT1G30780, BRG3, AT1G63850, AT3G50751, AT5G07820, C4H, AT1G02460, SCRL25, AT1G78820, RIC3,
AT3G12320, XTH24, AT1G49750, AT2G17000, AT5G36230, AT3G42622, AT3G45577, AT3G20720, TIM10, XRN3, AT4G12450, CEN2, AT2G19210, AT1G23410, AT3G11300, ACT12, AT2G34020, GA2OX4, AT4G31510, AT2G40640, ABCB15, PUM15, AT1G55880, AT1G28660, AT1G20240,
AT3G51540, AT4G23580, AT5G06470, AT1G34470, ARI16, AT1G04457, AT5G07170, AT1G11410, AT1G26916, AT3G56050, LTI65, DPL1, UGT72B3, CYP71B26, AT5G34945, IMS1, MYB36, ZF14, AT5G23710, CIPK18, ARR9, AT2G43255, AT3G46050, MIOX5, AT3G20980,
AT4G37510, AT3G61930, RLP55, FRUCT5, AT5G17760, AT1G62290, AT3G54680, CCL, AT5G45240, AT5G57700, AT4G10720, AT5G25440, U6-29, NDA2, ZKT, TAR2, AT5G66220, CYP78A6, APG9, CYCA3;3, ARI14, OTP85, AT3G27110, DELTA-TIP, MTPA1,
AT1G55210, AT4G16748, AT5G48900, ZIP3, SRP2, ABCC4, AT1G01180, AT2G35382, GSR2, AT2G34330, AT5G26590, AT4G29310, AT3G29618, NF-YA8, SPL7, AT2G43490, CRK40, AT2G19460, AT1G72100, GA20OX2, IP5PII, RNS1, AT3G19800, AT5G22760, AT4G01640,
AT3G44760, AT3G05390, CSLD6, ATL63, AT3G19900, CYP709B1, AT1G71015, AT1G44840, CNGC15, AT3G25290, AT4G08655, AT1G44160, WIN2, AT3G51130, AT3G02100, AT3G46360, AIRP2, EXPA10, AT1G80540, AT4G38060, AT1G60783, RAB7A, AT1G49920, HRD, AT2G25735,
AT5G04760, AT2G10460, AT4G39670, CP12-2, RBL4, AT5G18910, GME, ELF4-L1, AT2G43120, AT2G23360, AT1G09640, CER7, AT3G28270, AT3G44960, emb2444, AT3G28223, TPR14, AT5G03870, AT3G24670, AT4G27870, AT2G25975, AT1G52210, LEJ2, AT5G27900, AT3G02250,
ATXR6, AT5G01090, CDG1, LCR43, AT2G36916, AT3G49130, AT4G15860, TRXF2, AT3G24100, ALPHA DOX2, ADS1, AT4G12950, RBL2, MYB68, AT1G36880, AT1G20823, AT2G45412, AT3G44840, DES-1-LIKE, AT3G29305, AT5G37160, AT5G35926, RWP1, AT2G23270, AT2G35585,
AT4G28480, ZIP10, AT2G07213, AT5G60680, AT2G22802, AT2G36650, AT5G32630, CAT3, PGP10, AT3G43760, AT4G06548, SWI1, AT3G44780, AT2G31390, NSP5, KUP6, AT1G08790, AT5G54661, AT3G54410, AT1G15850, AT2G16520, AT3G14360, AT4G27875, AT1G23030, AT5G03510,
BCAT-1, NSH3, AT5G35370, HEC1, AT2G03010, BAG3, AT3G54390, UCC3, AT1G28600, AT1G43030, ZF1, scpl17, AT2G31110, AT1G03010, AT1G14780, AT1G61790, MIR319b, AT4G03364, AT3G46070, AT1G57650, AT1G22570, AT3G11310, AT5G24940, WOX10, EC1.4,
AT1G49180, AT2G40910, AT1G64270, SRO4, SHV2, AT4G10200, AT5G58840, AT1G33700, AT3G43250, BGLU11, AT4G17080, AT2G21980, EDA11, AT2G43960, EXO70H3, NEK6, LBD15, ICDH, AT1G16515, AT1G06340, ILL2, AT4G30790, AT2G39870, AT5G28310, AT1G11440,
AT4G31020, AT4G22240, AT1G34420, AT3G43670, AT2G03610, RNS3, AT1G43020, RABE1c, NAC093, AT2G14810, AT2G20030, AT4G36988, AT1G51860, AT1G51790, MYB112, AT2G21300, LCR2, GPAT8, AT1G35120, MIR393b, AT2G37670, AT4G11405, AT3G46800, SVB, SCP2,
AT2G31990, GDI, AT2G30550, LBD27, AT2G18900, GA2, APO3, AT5G58830, AT5G20700, AT4G22370, AT4G02090, AT5G28050, STY2, AT1G22230, AT5G42223, AT5G67460, AT4G04972, ACYB-2, UNE14, AT3G10350, TUA4, AT1G19200, AT4G08910, DBE1, AT1G59550,
HDG11, AT3G16180, AT2G37660, AT2G31480, AT1G11070, ABCA6, NAP12, AT2G24545, AGL77, AT3G25600, CHX27, AT5G60520, AT1G25275, ATUBC2-1, AT1G01453, AT2G27900, RLP22, AT2G07550, AT1G55840, CIPK13, AT5G13230, RSH3, MYB115, AT2G18970, AT5G67411,
ABCB3, AT3G57680, SEC15A, PRXCA, AT5G10110, TT16, AT5G60720, AT4G38690, UMAMIT20, AT2G26030, AT4G01490, SNL6, AT1G44770, YUC4, TGA9, AT4G29450, AT4G13040, AT5G46560, WRKY75, PUB12, AT1G12990, SYTD, BAT1, AT4G29548, AT5G26717,
ETT, AT2G14500, PHT3;2, AT1G80970, AT5G11410, AT3G26510, AT2G33620, MC5, AT3G28690, UGT73B3, AT3G59270, AT4G18340, CRL, AT5G64450, UDG4, AT2G21780, PTR5, NYE1, AT3G51870, AT1G57810, AT3G55550, AT1G41760, MYB84, MGH3, CYP706A3,
AT1G33925, AT1G09680, IAA13, AT3G59170, AT4G15450, AT1G02540, AT5G22080, AFP3, AT1G67855, AGP14, AT3G16350, LCV3, AT5G49120, AT4G14530, AT5G16280, GPAT6, AT5G05025, AT1G28000, AT5G50290, AT1G65342, AT4G27570, scpl35, AGL6, AT3G51190, GLIP6,
AT5G24370, AT1G20320, AT2G04100, AT2G42560, AT2G02900, AT5G10210, TKPR2, AT2G31550, AT2G36690, AT4G36945, AT1G20230, CRK5, AT5G42930, AT2G33720, MYB19, AT5G14850, HB1, AT1G70960, CLPP5, RGF3, AT3G03845, FUR1, AT5G60080, AT3G14250, AT1G59740,
AT4G05265, AT1G55615, AT3G43180, AT3G59110, AT1G04970, CCR4, CESA5, 3BETAHSD/D1, AT5G29015, SLAH1, AT3G32980, AT2G10265, AT3G43910, OCT3, AT1G26100, AT5G58120, AT2G28710, ABCC10, LOG8, AT3G29330, AT1G05660, AT5G48480, AT5G45990, MYB39, AT4G14743,
CYP710A1, AT5G46105, PETE1, AT5G18755, AT5G56975, AT1G76250, AT5G61180, RR16, SDR3, GCL2, AT4G24070, POLGAMMA2, AT3G01319, AT1G58230, AT3G33070, ABCB2, AT5G52150, AT2G02890, AT5G03620, AT1G31300, GH9B16, CYP78A5, AT2G02170, DIN9, ANNAT4,
AT3G23740, AT2G44830, AT5G54145, TOP6B, AT4G11690, AT1G33950, AT4G33850, BGLU46, MYB40, CBSX3, scpl23, AT2G28690, AG, BR6OX1, AT1G66450, AUX1, MIR156h, ALE2, AT2G35470, AT2G17723, AT5G05220, CRP4, CM3, AT1G34750, UCNL,
sks10, PKp3, RHS17, AT2G42860, sks14, AT1G51035, CRF2, AT1G50630, COPT3, HRS1, RD19, AT4G00390, AT2G16270, SBTI1.1, AT2G15695, CYP71B37, AT2G33300, AT2G03740, DGK4, AT1G52700, AT5G03545, AT1G62690, CRK27, AT1G69580, NEK4,
YSL1, FKF1, GIS, AT5G64250, AT5G57345, DSEL, AT3G18950, GH9B6, NIP5;1, AT4G10540, AT5G53260, AT3G59950, AT3G30790, AT4G03876, AT3G10986, AGD8, AT1G72510, AT1G28020, AT3G59640, SPK1, ABCA10, AGL96, CRK36, CEP1, AT5G12110,
AT1G54220, AT1G29020, AT3G12850, PYL10, AT3G04200, AT1G20180, AT4G19720, AT3G13610, DPE2, D6PK, A/N-InvB, AT1G58120, AT1G24200, AT1G49450, AT1G26800, AT5G52490, AT5G63710, AT3G10470, AT4G03370, NAC100, NTMC2T6.2, GATA5, HVA22B, AT1G31960, AT3G18280,
AT2G36030, AT2G29620, MEE8, LRX1, UBC5, AT1G01670, MYB55, AT1G05805, AT3G25795, AT1G72420, AT5G53570, AT3G11280, AT2G42460, AT1G19170, AT5G14700, AT5G58000, AT2G24310, AT5G53960, AT4G05497, GATB, AT1G65560, AT5G19172, AT2G41780, WNK9, AT5G45190,
NIT2, AT1G34530, MAP2B, SAF1, AT3G03440, AT1G54640, SIM, AT3G07620, AT1G71690, AT3G02370, AT1G56670, AT3G48760, AMT2, AT5G17590, WRKY47, MIPS1, FRB1, AT5G40382, AT5G62300, AT1G47410, AT5G15050, AT3G19230, AT3G42717, AT3G45560, RBOH F,
AT2G29250, UMAMIT34, SYP43, AT3G26490, AT4G07516, UGP2, PYE, UGT76B1, AT5G28000, IAGLU, WAG2, AT2G18780, AGP16, AT3G04997, GTE7, ABCA7, AT5G58575, AT4G09987, AT1G70250, AT4G16230, AT1G04501, NSH4, MGL, AT3G29152, AT1G43845,
CYCD7;1, AT4G37900, ATPP2-B3, NUC, SRS5, AT3G29630, AT4G13600, AT1G67150, AT5G62970, BETA-VPE, AT1G35610, AGT, AT5G59050, NDB4, AT1G71240, AT1G66553, AT4G10270, AT1G48280, AT3G29577, AT5G11070, AT3G44100, AT5G25470, AT3G56600, AT3G58450, AT5G61970,
PUB22, KNAT4, CHX20, AT5G19165, sks11, XERO1, AT5G64490, MEE16, AT5G55780, AT2G41415, AT3G07230, AT1G63170, AT4G34555, AT1G20990, HB2, AT4G17260, RLP49, ATM2, LACS2, SUE4, SCE1, AT3G32040, WRKY42, AT1G14450, CLE4,
AT4G00467, AT5G18640, AT5G38020, EMB2799, AT3G62570, TRM28, AT5G14690, AT4G00870, AT3G45310, AT4G22900, AT3G50695, GLYI7, AT1G55240, AT5G26130, CHAT, GT18, AT1G26680, AGD1, LOX5, UGT73C6, UGT76D1, AT3G19595, CRK13, AT4G19430, AT1G61660,
bHLH071, AT3G41979, SOS2, ACD2, SEC, EPR1, MYB76, AT3G16780, IMPA-5, GH9B15, CYP71B14, BRH1, AT2G27130, PIN1, GLR2.8, AIRP1, BHLH100, BGLU12, AT3G52565, AT2G47890, AT5G01215, CBF1, CPL2, LBA1, NIC3,
AT1G34340, AT1G28610, ACD1, AT2G17320, scpl10, AT5G13760, GLP6, BGAL12, PMAT1, AT3G57958, AT3G04150, RHS12, YSL7, AT3G13830, LARP1a, AT5G43790, AT5G53420, AT2G11890, AT2G20360, AT3G14740, AT2G22335, AT4G16640, AT5G24430, AT1G07560, AT1G64890,
PPDK, CRY2, CYP96A3, BBX12, ATBCAT-5, ATBETAFRUCT4, AT1G10090, SULTR1;3, AT5G51880, AT2G18140, ERF11, AT1G29140, BLH8, RBL10, AT1G21400, AT5G23510, PAP22, UGT76C1, AT4G03200, AT4G32080, MSL3, AT2G27775, AT1G65483, DJ1A, AT5G12270,
AT4G31620, FTSH6, RAN1, AT2G30220, LBD29, AT1G04670, PRA1.G2, BAT5, CDS5, AT3G49440, AT3G43750, AT2G39850, GLP4, AT4G05260, AT5G61120, CYP82G1, AT3G02510, AT1G01390, CPR5, AT2G30060, AT3G58880, AXS2, ROPGEF9, AT1G13755, AT1G52430,
RAT5, AT1G27290, PAP7, ADT5, AKR4C11, BGLU2, AT1G55770, CCR1, AT4G21770, XTH25, AT4G15430, OTP51, AT3G57400, AT5G42850, AT5G46600, CIPK1, AT5G36937, AT1G12170, AT4G30050, AT5G37170, ROPGEF4, A/N-InvF, BLT, AT5G61100, AT1G70000,
SNC1, CLE10, ORP3B, AT1G59453, PDE337, SGA2, AT3G10680, AT5G49760, AT5G38610, AT5G44960, G3Pp1, AT2G40460, UGT71C2, AT3G06390, AT2G16530, AT3G15810, AT3G57720, MYB14, AT1G76380, LAC10, AT2G28770, XI-I, AT5G46490, AT1G13670, AT5G27970,
STP11, AT5G19090, GAD5, CYP71B16, AT1G49900, MYB29, EXO70D3, AT3G50710, CCD8, RLP48, SHW1, MC9, AT5G04680, AT4G19370, cwINV6, SK21, STT3B, AT4G06479, AT3G61500, AT1G30760, AT3G53990, AT4G05240, VAG2, ESP, JAR1,
AT4G27190, AT5G40680, PSL4, AT2G43745, AT5G22470, RGP3, AT1G05700, AT1G42980, CBL6, ATCHX5, AT2G01275, AT4G33860, AT1G61440, AT5G23110, AT1G35420, ERD3, AT3G54290, AT5G60060, PSKR1, AT4G02870, HS1, AGP1, AT5G43175, AT1G75180, AT1G61688,
MRH6, AT4G04820, AT1G14710, AT1G56490, BBX9, AT1G53560, KCS1, PUR5, TIM17-1, TBL5, LECRKA4.2, AT2G22760, AT1G53930, AT5G43535, LPP4, SAUR19, AT1G15560, AT4G25160, NAC083, AT4G17210, AT4G04410, PIN8, IOS1, CWINV5, AT2G24130,
AT1G31390, AT3G47980, PKR2, AT1G62070, AT5G51320, AT2G20635, FAB1B, AT1G23240, AT5G52901, AT1G61610, AT3G55890, AT1G21580, GH9B18, AT2G06040, AT5G42655, PDF1.5, AT1G72890, BBX15, AT3G44810, ABCE3, GATL10, AT2G18193, AT1G03103, LAS, AT1G19010,
AT2G34280, AT1G23300, AT3G47342, AT1G02470, AT1G05960, AT5G18030, IPK1, AT5G16100, AT1G44020, AT1G12244, AT4G16810, AT5G17830, AT1G62870, AT4G35025, AT3G56880, GONST3, TCP15, XCP2, AT3G09510, CRF9, AT3G42430, AT5G42203, ERD2B, AT1G18191, AT5G52882,
AT2G01580, AT2G44255, AT4G07800, AT3G58430, AT2G16380, AT3G60270, BCS1, AT5G41800, BCCP2, AT4G13840, AT3G46870, AT2G23060, AT5G03130, AT1G20820, ATL8, AT5G44562, FLA11, BAN, AT2G45910, SCL8, GSL11, AT2G36835, C2, AT2G34835, AT1G54290,
DGAT3, AT4G16920, AT1G51810, NAC006, MIR164c, AT3G46860, AT1G44120, BOR1, AT1G05340, AT5G47590, AT1G55680, CuAO1, GLDP2, CESA6, HB21, AT1G77750, AT5G49100, 4CL5, NLA, AT5G46510, AT3G27090, AT3G47341, AT5G53590, AT5G51500, IGMT1,
AT3G48180, AT5G45275, AT1G27260, AT2G38010, GlcNAc1pUT1, ABCG8, LARP6c, AT2G01913, AT3G62590, PTEN1, AT2G06060, AT2G38520, AT4G39615, CYP76C3, RALF23, AT1G17860, RLP50, KNU, AT5G41420, CYP81D6, AT5G40810, AT5G59305, ASL1, EDS5, AT5G50175,
AT1G03670, AT5G04310, AT3G27180, AT3G26470, BEH1, AT1G62510, FRO1, ORP1A, NMT1, AT3G58300, AT2G14690, AT3G05980, AT2G45220, AT1G36622, JAZ1, AT5G21110, OFP14, emb2170, AT2G28200, AT4G13490, BIM2, CRF6, RH8, TIP4;1, UNE9,
AT5G55056, AT3G46170, AT1G20690, AT3G21310, EMB3011, AT2G31902, PAE2, AT2G05910, AT2G15760, ABCC12, AT1G34250, AT4G04405, AT5G04980, AT1G28040, PERK4, AT1G19810, AT4G19910, HIS1-3, AT1G55760, LPR1, DAA1, AT1G70030, scpl18, AT1G54740, LBD38,
AT2G25605, YKT61, AT5G61750, CRK41, ARAB-1, AT5G63690, NPC4, CHX15, CYP710A2, AT2G37470, TSD2, AT3G45230, ELIP1, AT5G17360, AT4G00895, NAC073, AT4G08695, AT2G16310, AT4G15960, bZIP19, AT3G59710, HEMA3, AT1G05770, CYP78A8, NET1C,
MOS6, AT5G26600, DGK6, HIPP21, AT5G24100, AO4, TUB6, AT4G19920, AT5G18780, AT2G14440, AT3G21338, AT2G46662, AGL103, AT2G30310, AT5G16240, ISA1, AT5G61560, AT2G28150, AT3G46710, MIR822, TMN6, AT3G57950, AT5G46060, AT2G39710, AT1G30320,
FAF2, CYCB2;1, NADK1, AT2G27270, NAT7, NCS1, SPP1, AT5G38490, PAL3, AT1G10385, TCH4, TRM34, AT3G01513, HSP90.1, AT1G26640, NF-YA10, UBC29, AT5G14890, AT3G26511, FLS3, AT4G15740, MDHAR, AT4G22120, AT5G17720, AT4G30400,
SDG4, CRK25, CPK5, AT2G13990, AT5G18130, sks12, AT5G46530, MBD3, AT1G71360, TOPP8, AT5G62510, AT3G25550, AT5G07090, AT4G27640, AT1G76010, AT4G11910, RIP4, AT5G13380, CPK16, AT4G03827, AT2G22795, AT2G25737, AT4G00200, AT5G52450, AT5G08391,
AT2G44230, CW9, IRX12, S6K2, AT1G74870, ABCA4, AT4G09965, AT1G29200, FATB, NAC050, AT5G63190, AT3G62529, AT4G11040, AT5G52020, AT3G58210, IAA31, AT3G22150, J11, ROPGEF7, AT3G10585, AT2G17845, PERK11, AT5G03000, AT5G22460, CLC-A,
TOP1BETA, AT1G21470, BGLU41, AT1G62090, AT5G18550, PMT6, AT1G49975, GRP2B, AT3G24093, PMDH1, AT4G16935, AT3G32925, AT5G21950, DFR, AT1G10180, AT5G06740, AT3G51760, YUC3, GAUT14, AT4G16155, AT1G44542, WOX14, AT3G49725, EXPA17, AT1G19530,
AT2G29780, CA2, AT1G78720, MES17, AT1G30282, EXT13, AT1G58055, RMA1, AT3G48790, AT5G38100, AT2G45340, AT4G07950, VDD, DAR5, PRK5, AT5G38700, YDA, AT5G55100, DPB, AT1G50450, GHS1, AT5G13181, FIM1, RLM1, AT5G54930,
ERF2, AT1G69860, AT3G10910, AT4G14225, AT4G09090, AT3G28925, AT3G24710, SCL3, AT3G42090, VEL2, AT5G20260, AT5G47950, AT3G16175, AT5G33370, AT1G27710, AT5G10590, PP2-A14, HCF173, AT4G35655, FACT, AT4G21910, WOX7, AT2G18370, AT5G44680, AT5G11830,
CEL5, AT5G23750, IQD26, AT3G60060, M17, AT2G42550, AT1G54010, RR22, EDF3, AT2G37150, RGLG1, BBX21, SHT, AT2G43740, AT2G15128, KUP10, NARA5, AT1G68526, MYB74, PMSR4, RLP23, APX5, ALDH2B4, AT4G00780, RTFL8,
INP1, AT3G53140, NRT2.3, AT5G02640, AT1G22065, EDA36

Transcription factor: CUC3 (AT1G76420)
